aldehyde catabolic process
Xenopus laevis, Gene Ontology annotations

The chemical reactions and pathways resulting in the breakdown of aldehydes, any organic compound with the formula R-CH=O.

Identifier: GO:0046185
Synonyms: aldehyde breakdown; aldehyde catabolism; aldehyde degradation
Parent terms: is a aldehyde metabolic process; is a catabolic process
Child terms with annotated genes: formaldehyde catabolic process (3); methylglyoxal catabolic process (5)
Aspect: biological process
Evidence codes: IEA electronic annotation

Genes annotated directly (2):
- akr1a1.L (aldo-keto reductase family 1, member A1 (aldehyde reductase) L homeolog): acts upstream of or within, IEA
- akr1a1.S (aldo-keto reductase family 1, member A1 (aldehyde reductase) S homeolog): acts upstream of or within, IEA

Further genes annotated to more specific terms (8):
esd.L haghl.S hagh.S pnkd.S esd.S hagh.L adh5.L pnkd.L
